# MEF2B (myocyte enhancer factor 2B)

Organism: Homo sapiens
Source: ChEA3 tissue library, brain
Content: genes co-expressed with the factor in samples of this tissue

Co-expressed genes (300):
ZNF863P, RP11-61D1.3, CBX1P5, RP11-345K9.3, KRT20, BORCS8-MEF2B, AC139712.1, OR7E116P, RPL12, RPL13A, NOP53, RPL27, RP1-48J14.1, RPS16, RP11-566F5.1, RP11-757H14.2, RPLP2, RPL13, LRRC75A, RP11-218E15.1, RPS13, RPL35, RPL18, RPL5P20, RPL32,
RPL36, RPL35A, RPS15, RPS2, PABPC1, RPL3P4, ANP32B, RPS20, RP11-18B16.1, RPL38, RPL19, RPL30, RPL11, RPL28, ANKRD19P, RPL10A, RPLP1, RPL17, FAT1P1, ZNF90, RP11-435P24.2, ERP29, RPL31, GOLM2P1, RPS4X,
NXPE1, RPS5, NACA, RPS17, GADD45GIP1, BTF3, FAU, RPS19, RPS12, RPS14, SAP18P1, RPS28P7, RPL37, RPL10, HES5, RPS28, CSTB, RPS10, RP3-522P13.1, RPS18, LSM4, RPL36A, RPL30P10, RPL37A, RPS7,
NME2, AC016739.2, RPSA, NACA4P, UQCRH, RPL26, RPS29, IGDCC3, RPS27, RPS8, SNRPC, EEF1B2, AC010970.2, RP11-529G21.3, RPS23, RP11-864N7.2, RPL17-C18orf32, RPL14, RPS6, RPL24, NAGS, ARHGAP40, AC018738.2, RPL6, RPS21,
OR5M6P, CTB-63M22.1, TPT1, RPL23, RPL7A, EIF1, GCSH, RPS24, SUMO2P7, NAP1L1P1, RP11-455B2.9, ATF4, IRX2, RP11-621K7.1, RPS26, YBX1, RPL22, ATF5, ECI1, UQCR11, RP11-114H7.1, MRPL11, RP11-254G11.1, BOD1, RPL23A,
RPLP0P2, KHSRP, SRSF9, CENPCP1, HINT1, NDUFAF2, FKBP2, STAB1, RPL8, TTYH1, TRIR, HES4, RPL36AP48, SEC61B, SESN2, ZFP36L1, HNRNPA1P74, BRI3, ATF4P1, ATF4P2, RP11-490G8.1, RPS3, RP4-765C7.2, IRX3, RANBP1,
RPL5, RP11-36C20.1, MRPL23, RP11-452G18.2, EIF2AP4, RPL23AP46, RPL9P8, RP11-30P6.1, TYMS, RPL31P49, SERBP1, PWWP2B, RPL29, RPL18A, GATC, RPL31P1, RPS18P13, AC073310.4, MRPL52, AC090498.1, CTD-2287O16.1, HMGN1, DENND1A, RPL12P15, TIMM8B,
COX5A, RACK1, BRD4, SLC25A3, PABPN1, TCF3, ELAVL1, SERF2, RP11-89K10.2, AC073464.11, GYPC, HNRNPM, H1-10, RP11-290O12.1, RPS25, SELENOH, MRPS26, TADA3, SLC25A6, TIMM50, LRRFIP1P1, AC115617.2, RPL13AP23, MZT2B, TOMM7,
DEK, RPL21, PCBP2, NUCLEOLIN, PCDH8, IGF2BP1, RGMA, FAM110A, FUZ, RPL35AP19, FBL, RP11-364L4.1, RPS12P5, G0S2, TKT, PABPC3, RP4-604A21.1, PUSL1, ODC1, PFDN2, HMGN3, KRT17P4, RPL27A, PCBP1, TREX2,
GLI2, RCN1, KDELR1, RPL13AP3, HNRNPA1P57, ACKR3, RP11-349N19.2, ATP5F1E, PPIAL4F, GLRX5, ELOB, HEBP2, PPDPF, TMEM256, U40455.1, PTMAP8, RPL21P7, RP11-691N7.6, COX7C, CCDC33, EIF3F, TMEM200B, ATP5ME, MED10, RPL36AP26,
SNAPC2, RP11-475C16.1, KCNE2, TMA7, FZD2, STK40, RPS9, EIF3K, TRAV37, TSPAN18, SNRPD2, EIF5AL1, NAP1L1P3, MEA1, ALKBH7, YIF1A, NDUFC2, MRPL12, GGTLC2, PDCL3P7, RPL7P38, AC000089.3, NME4, H3-3A, ANP32A,
SPTSSA, CHCHD10, SMARCA4, HNRNPA3P6, UBA52, RPL41, MIF, PIGL, GNG5, HNRNPD, RP11-314A20.1, CPSF4, SNRPD3, MAPK7, DUT, LSM3P3, RARRES2, NPM1P13, NPM1P24, SOX2, PYCR2, MTA1, RP11-849F2.10, RP11-20O24.4, TRAPPC5
